Organism: Homo sapiens
Source: Orphanet rare diseases and associated genes

Associated genes (3):
- RSPO2 (R-spondin 2): disease-causing germline mutation(s), PMID:29769720
- TBX4 (T-box transcription factor 4): disease-causing germline mutation(s), PMID:31965066
- WNT3 (Wnt family member 3): disease-causing germline mutation(s) (loss of function), PMID:14872406 PMID:20301453

Disease: Tetraamelia-multiple malformations syndrome
An extremely rare mostly lethal congenital disorder characterized by absence of all four limbs and frequent associated major malformations involving the head, face, eyes, skeleton, heart, lungs, anus, urogenital, and central nervous systems. The syndrome has been described in fewer than 20 patients mainly of middle Eastern descent.
Identifier: ORPHA:3301
Parent terms: is a Syndrome with limb reduction defects; is a Multiple congenital anomalies/dysmorphic syndrome without intellectual disability; is a Syndromic genetic cataract; is a Genetic syndrome with limb reduction defects; is a Genetic multiple congenital anomalies/dysmorphic syndrome without intellectual disability; is a Syndromic cataract
